Disease: Joubert syndrome 3
Species: Rattus norvegicus
Database: Alliance of Genome Resources disease annotations
Description: A Joubert syndrome that has material basis in homozygous mutation in the AHI1 gene on chromosome 6q23.3.
Identifier: DOID:0110998
Synonyms: AHI1-RELATED CONDITION; JBTS3
Parent terms: is a Joubert syndrome; is a ocular motility disease; is a Muscle Hypotonia
Evidence codes: IEA electronic annotation

Associated genes (1):
- Ahi1 (Abelson helper integration site 1): implicated via orthology, IEA based on AHI1 (Hsa), Ahi1 (Mmu)
